thiamine pyrophosphate transmembrane transport
Xenopus tropicalis, Gene Ontology annotations

The process in which thiamine pyrophosphate is transported across a membrane.

Identifier: GO:0030974
Synonyms: thiamin diphosphate transport; thiamin pyrophosphate transport; thiamine diphosphate transport; TPP transport
Parent terms: is a quaternary ammonium group transport; is a organophosphate ester transport; is a thiamine transmembrane transport
Aspect: biological process
Evidence codes: IBA biological aspect of ancestor

Genes annotated directly (2):
- slc44a4 (solute carrier family 44 member 4): involved in, IBA
- slc25a19 (solute carrier family 25 (mitochondrial thiamine pyrophosphate carrier), member 19): involved in, IBA
